# Breast_Landemaine08_21genes

Organism: Homo sapiens
Source: GeneSigDB
Tissue: Breast
Study organism: Human
Platform: affy_U133Plus2
Source paper: PMID 18676831, Table11

Table 1. Lung metastasis associated genes obtained from a class comparison of lung (n = 5) and nonlung metastases of breast cancer (n = 18) *Genes tested by qRT-PCR on a larger series of metastases.

Genes (21):
ANP32E C1orf210 C21orf91 CALB2 CDH3 CHODL CHRM3 DSC2 ELAC1 FERMT1 HORMAD1 ITGB8 LARGE2 ODF2L PAQR3 PLEKHG4 PTEN SIKE1 SPSB1 TFCP2L1 UGT8
